Organism: Homo sapiens
Source: Harmonizome dataset InterPro Predicted Protein Domain Annotations
Set type: protein domain
Association: protein-protein domain associations by sequence similarity to domain signatures
Measurement: association by computational motif search

Genes (7):
CAD, MCCC1, PC, ACACB, PCCA, ACACA, CPS1

Gene set: Carbamoyl-phosphate synthase, large subunit, N-terminal
Link: https://www.ebi.ac.uk/interpro/entry/IPR005481
